microRNA set: SOX3
Species: Homo sapiens
Database: miEAA, miRTarBase mature

microRNAs (5):
- hsa-miR-26b-5p
- hsa-miR-570-3p
- hsa-miR-548e-5p
- hsa-miR-100-3p
- hsa-miR-548as-3p
